Organism: Drosophila melanogaster
Source: GTRD 18.06
Method: at least one ChIP-seq meta-cluster of the factor in the promoter, -1000 to +100 bp from the transcription start site

Bound genes (112):
alc, ap, apt, asRNA:CR45874, asRNA:CR46005, bnl, br, brat, brk, by, CG12025, CG13917, CG14053, CG14253, CG30015, CG32762, CG5674, CG5953, CG6006, CG6689, CG9132, CG9932, chic, Chrac-16, chrb,
ct, Desat1, Dif, disco, dsx, Dys, eEF5, Eip75B, FBgn0003888, FER, Fmr1, ftz-f1, fz, Ggt-1, His3:CG31613, His3:CG33866, His4:CG31611, HmgZ, IP3K1, jing, Kdm2, l(3)neo38, lbe, lbl, lncRNA:CR30055,
lncRNA:CR42719, lncRNA:CR43626, lncRNA:CR43651, lncRNA:CR45221, lncRNA:CR46075, lncRNA:CR46258, Lnpk, lola, Maf1, mam, Mct1, Mef2, Mettl3, mir-14, mir-282, moody, Mrp4, mt:ATPase6, mt:ATPase8, mt:ND1, mt:ND3, mt:tRNA:Ala-TGC, mt:tRNA:Arg-TCG, mt:tRNA:Asp-GTC, mt:tRNA:Cys-GCA,
mt:tRNA:Gly-TCC, mt:tRNA:Leu-TAG, mt:tRNA:Lys-CTT, mt:tRNA:N, mt:tRNA:Tyr-GTA, nclb, nub, PAN3, Pde8, Pdk1, pnr, ppk29, ps, Psc, pxb, RhoGAP18B, sbb, shot, sima, Sin3A, SNF4Agamma, snRNA:U12, snRNA:U1:95Ca, SoxN, sty,
Su(z)2, Syp, tara, Thor, Tlk, tRNA:Arg-ACG-1-4, tRNA:Leu-CAA-2-3, tRNA:Lys-CTT-1-5, ttk, ush, vir-1, wun

Factor: sxc (super sex combs)
